Organism: Mus musculus (genes given as human orthologs)
Source: Harmonizome dataset MPO Gene-Phenotype Associations
Set type: phenotype
Association: gene-phenotype associations from phenotyping studies of knockout mice
Measurement: association by various assays depending on phenotype

Genes (18):
CCL13, CCR2, CCR5, EBI3, F2R, FFAR2, ICAM1, IER3, IL17F, IL6ST, MMP9, NLRP3, NOS2, RAG1, RASGRP4, RETNLB, TICAM1, TNFRSF14

Gene list: decreased susceptibility to induced colitis
decreased severity or induction threshold of colitis upon treatment of an organism with intestinal inflammation agents such as dextran sodium sulfate (DSS) (Mammalian Phenotype Ontology, MP_0008539)
Link: http://www.informatics.jax.org/searches/Phat.cgi?id=MP:0008539
